Conventional CD4 T cell, Head and neck, Head and neck cancer
Homo sapiens, CellMarker 2.0

Papers: PD-1 blockade restores helper activity of tumor-infiltrating, exhausted PD-1hiCD39+ CD4 T cells. JCI insight 2020 (PMID 33332284)
Tissue: Head and neck
Condition: Head and neck cancer

Marker genes (3):
- CD3E (CD3 epsilon subunit of T-cell receptor complex): experiment (PMID 33332284)
- CD3G (CD3 gamma subunit of T-cell receptor complex): experiment (PMID 33332284)
- CD3D (CD3 delta subunit of T-cell receptor complex): experiment (PMID 33332284)
